microRNA set: branching involved in prostate gland morphogenesis
Species: Homo sapiens
Database: miEAA, miRPathDB GO Biological process mature

microRNAs (10):
hsa-miR-22-3p hsa-miR-519a-3p hsa-miR-488-5p hsa-miR-27a-3p hsa-miR-4667-5p hsa-miR-4700-5p hsa-miR-29b-3p hsa-miR-8089 hsa-miR-206 hsa-miR-519c-3p
